Organism: Xenopus laevis
Source: Alliance of Genome Resources disease annotations
Evidence codes: IEA electronic annotation

Associated genes (2):
- col12a1.L (collagen, type XII, alpha 1 L homeolog): implicated via orthology, IEA based on COL12A1 (Hsa)
- col12a1.S (collagen, type XII, alpha 1 S homeolog): implicated via orthology, IEA based on COL12A1 (Hsa)

Disease: Bethlem myopathy 2
A Bethlem myopathy characterized by congenital hypotonia, myopathy and delayed motor development with eventual ambulation that has material basis in heterozygous mutation in the COL12A1 gene on chromosome 6q.
Identifier: DOID:0061201
Synonyms: BTHLM2; EDS, myopathic type; EDSMYP; EHLERS-DANLOS SYNDROME, MYOPATHIC TYPE
Parent terms: is a Bethlem myopathy; is a autosomal dominant disease
